Organism: Danio rerio
Source: FishEnrichr library GO Biological Process GeneRIF
Set type: genes linked to the term through PubMed papers that mention both

Genes (12):
- crip2 (cysteine rich protein 2)
- cxcl12a (C-X-C motif chemokine ligand 12a)
- cyp26b1 (cytochrome P450 family 26 subfamily B member 1)
- cyp26c1 (cytochrome P450 family 26 subfamily C member 1)
- epha4a (eph receptor A4a)
- fgf3 (fibroblast growth factor 3)
- fgf8a (fibroblast growth factor 8a)
- hnf1ba (HNF1 homeobox Ba)
- hoxb4a (homeobox B4a)
- med12 (mediator complex subunit 12)
- unc5b (unc-5 netrin receptor B)
- wnt3a (wingless-type MMTV integration site family, member 3A)

Gene set: rhombomere 6 development (GO:0021572)
